Nonprogressive Heart Block
Rattus norvegicus, Rat Genome Database disease ontology annotations

Identifier: DOID:9003450
Parent terms: is a Heart Block
Evidence codes: ISO sequence orthology

Genes annotated directly (1):
- Scn5a (sodium voltage-gated channel alpha subunit 5): ISO from ClinVar
